chemokine (C-C motif) ligand 21 signaling pathway
Sus scrofa, Gene Ontology annotations

The series of molecular signals initiated by the binding of the C-C chemokine CCL21 to its receptor on the surface of a target cell, and ending with the regulation of a downstream cellular process, e.g. transcription.

Identifier: GO:0038116
Synonyms: CCL21-mediated signaling pathway; chemokine (C-C motif) ligand 21 signalling pathway
Parent terms: is a chemokine-mediated signaling pathway
Aspect: biological process
Evidence codes: IEA electronic annotation

Genes annotated directly (1):
- WNK1 (WNK lysine deficient protein kinase 1): involved in, IEA
